Organism: Mus musculus
Source: Gene Ontology annotations
Aspect: molecular function
Evidence codes: IEA electronic annotation; ISO sequence orthology; ISS sequence or structural similarity

Genes annotated directly (2):
- Atp13a4 (ATPase type 13A4): enables, IEA
- Atp13a2 (ATPase type 13A2): enables, ISS; IEA; ISO

Further genes annotated to more specific terms (1):
- Atp13a3 (ATPase type 13A3)

GO term: ABC-type polyamine transporter activity
Catalysis of the reaction: ATP + H2O + polyamine(out) = ADP + phosphate + polyamine(in).
Identifier: GO:0015417
Parent terms: is a polyamine transmembrane transporter activity; is a ABC-type transporter activity
Child terms with annotated genes: ABC-type putrescine transporter activity (2)
